Organism: Drosophila melanogaster
Source: Gene Ontology annotations
Aspect: biological process
Evidence codes: IMP mutant phenotype

Genes annotated directly (1):
- GMF (Glia maturation factor): involved in, IMP PMID:25308079

Further genes annotated to more specific terms (168):
14-3-3epsilon Abi Abl Adf1 Akt AMPKalpha aPKC Archease Arp2 Arp3 Arpc1 atl babos baz bif btl C1GalTA C3G Cad99C CadN CaMKII Cdc42 Cep97 CG15456 CG32066
CG3213 CG7218 CG8851 CG9288 chic Cnb comm cpa cpb cv-c Cyfip DAAM dar1 DCTN1-p150 dia Dlic Dscam1 dsh Efhc1.1 Efhc1.2 Elp3 ena eve Fitm Flo2
Fmr1 fra fry futsch fz fz2 G9a Galphaf GM130 Gorab ham Hasp HDAC1 HDAC6 Hecw hep Hr51 HSPC300 HUWE1 Imp kat-60L1 kn kon Kr-h1 kra
kug Lar LIMK1 Lis-1 lola LRP1 Lrrk lva mas mav me31B Mipp1 mir-124 mir-210 mir-ban mmy mora mTor N Naus Nedd4 NetA NetB nudC nudE
Pak Pak3 par-6 pav pbl Pi3K92E pico pk PlexB Pp1-Y1 Pp1-Y2 PpD5 PpD6 PpN58A Ppt1 pros PsGEF psidin Pten Rab1 Rab35 Rac1 Rac2 raptor Ret
Rheb Rho1 RhoGAPp190 RhoGEF2 rictor ringer robo1 Rok Rop Rtca S6k Sar1 sav SCAR Sec23 Seipin Shc shot sif spas spict ss ssh stan stj
stol tap TBPH Tm1 trc Trim9 trio trol tsr tutl twf unc-104 Vang vvl Wnt5 wts Xbp1 Ythdf

GO term: regulation of cell projection organization
Any process that modulates the frequency, rate or extent of a process involved in the formation, arrangement of constituent parts, or disassembly of cell projections.
Identifier: GO:0031344
Synonyms: regulation of cell projection organisation
Parent terms: is a regulation of cellular component organization
Regulates: regulates cell projection organization
Child terms with annotated genes: negative regulation of cell projection organization (26); positive regulation of cell projection organization (71); regulation of cell projection assembly (55); regulation of plasma membrane bounded cell projection organization (164); regulation of neuron projection arborization (7)
